GO term: cation channel complex
Species: Sus scrofa
Database: Gene Ontology annotations
Description: An ion channel complex through which cations pass.
Identifier: GO:0034703
Parent terms: is a monoatomic ion channel complex
Child terms with annotated genes: intracellular cyclic nucleotide activated cation channel complex (5); calcium channel complex (53); potassium channel complex (76); sodium channel complex (30); proton-transporting ATP synthase complex (34); serotonin-activated cation-selective channel complex (5)
Aspect: cellular component
Evidence codes: IBA biological aspect of ancestor; IEA electronic annotation

Genes annotated directly (5):
- PKD1 (polycystin 1, transient receptor potential channel interacting): part of, IEA
- TRPC4 (transient receptor potential cation channel subfamily C member 4): part of, IBA; IEA
- TRPC5 (transient receptor potential cation channel subfamily C member 5): part of, IBA; IEA
- PKD2L1 (polycystin 2 like 1, transient receptor potential cation channel): part of, IEA
- TRPC1 (transient receptor potential cation channel subfamily C member 1): part of, IBA; IEA

Genes annotated directly: part of, IBA (4):
- TRPC3 (transient receptor potential cation channel subfamily C member 3)
- F1SUY7
- TRPC7 (transient receptor potential cation channel subfamily C member 7)
- TRPC6 (transient receptor potential cation channel subfamily C member 6)

Further genes annotated to more specific terms (190):
CACNA1E, KCND2, KCNMB3, HTR3C, KCNA1, SCN7A, ATP5F1D, SCNN1A, SCN10A, A0A8W4FIE7, CACHD1, KCNJ9, CNGB1, RYR2, CATSPERB, LRRC3, CNGB3, LRRC3C, A0A4X1VAU5, KCNA7, A0A287A3M1, CACNA2D2, ATP8, KCNG3, KCNH1,
GRIK2, SCN11A, HTR3B, CATSPERZ, DPP10, CACNA1A, KCNJ11, CACNA1D, HCN4, ATP5MK, KCNG2, SCN5A, KCNC2, SCN2A, SCNN1G, KCNE1, SCN3B, HCN3, A0A287ANB6, ATP5F1B, A0A8W4F7B9, ATP5PO, KCNAB1, CATSPER4, A0A8W4FN03,
KCNE2, CACNG7, CACNG2, CATSPER1, KCNV2, AMIGO1, CACNA2D3, LRRC38, SCNN1B, KCND1, SCNN1D, CACNA1S, SCN4A, ATP6, ATP5PF, KCNJ8, KCNE5, SMDT1, KCNA2, KCNIP1, TRPV5, KCND3, KCNQ3, CATSPER3, KCNS1,
KCNMB2, F1SMF9, KCNE4, KCNAB3, ATP5MC1, TRPM4, KCNA10, NALCN, KCNC1, ATP5F1A, ATP5MC2, KCNB2, HCN1, CATSPERH, CACNA1F, KCNH2, A0A8D0RAI5, SCN8A, MCU, A0A8W4F7J4, CACNB3, ATP5ME, KCNQ2, SCN1B, LRRC52,
A0A287BN31, ATP5F1C, KCNQ1, SCN3A, KCNS3, CACNA1G, KCNK1, GRIK3, CTTN, KCNA3, KCNV1, KCNG4, A0A287ATV8, KCNIP3, A0A8W4FE74, SLC5A3, KCNB1, CATSPERD, ATP5MG, CACNA1H, MICU2, KCNA6, ATP5MJ, KCNJ5, GRIK5,
DPP6, NALF1, CACNA2D4, KCNJ2, SCN1A, CACNB4, CACNA1C, DDX23, KCNS2, KCNJ3, CCDC51, CATSPER2, A0A287BQK5, CNGA3, KCNF1, ATP5PD, KCNC4, AKAP9, KCNC3, A0A8W4FHQ9, AKAP6, ATP5MF, ATP5PB, LRRC26, MCUB,
CACNB2, KCNQ4, A0A8W4FKB8, EFCAB9, A0A287A2B0, CACNA1I, CNGA4, MICU1, CACNG6, ABCC8, KCNA5, KCNQ5, CACNA1B, SCN2B, LOC100519871, KCNMB4, LRRC55, CACNG4, FKBP1B, KCNMB1, CATSPERG, ATP5MC3, CACNG1, SCN9A, KCNG1,
KCNA4, CACNB1, KCNK4, SCN4B, HCN2, CNGA2, CACNA2D1, RYR1, LOC100156142, KCNH5, K7GS22, RYR3, HTR3A, MICU3, CATSPERE
